Organism: Mus musculus
Source: Alliance of Genome Resources curated wild-type expression
Aspect: anatomical structure

Genes expressed here (1):
- Myf5 (myogenic factor 5): (TS15, immunohistochemistry) PMID:7929574

Structure: somite 11 sclerotome
Identifier: EMAPA:16434
Parent terms: part of somite 11; part of trunk sclerotome
